# Squalene Synthase Deficiency

Organism: Rattus norvegicus
Source: Rat Genome Database disease ontology annotations
Evidence codes: ISO sequence orthology

An autosomal recessive disorder characterized by profound developmental delay, brain abnormalities, 2/3 syndactyly of the toes, and facial dysmorphisms, as well as low total and LDL-cholesterol and abnormal urine organic acids.

Genes annotated directly (1):
- Fdft1 (farnesyl diphosphate farnesyl transferase 1): ISO from OMIM; ISO from ClinVar PMID:25741868

Identifier: DOID:9007732
Synonyms: FDFT1-RELATED CONDITION; NEURODEVELOPMENTAL DISORDER WITH LOW CHOLESTEROL AND ABNORMAL URINE ORGANIC ACIDS; SQSD
Parent terms: is a inherited metabolic disorder; is a Multiple Abnormalities
